GO term: cAMP biosynthetic process
Species: Gallus gallus
Database: Gene Ontology annotations
Description: The chemical reactions and pathways resulting in the formation of the nucleotide cAMP (cyclic AMP, adenosine 3',5'-cyclophosphate).
Identifier: GO:0006171
Synonyms: 3',5' cAMP biosynthesis; 3',5' cAMP biosynthetic process; 3',5'-cAMP biosynthesis; 3',5'-cAMP biosynthetic process; adenosine 3',5'-cyclophosphate biosynthesis; adenosine 3',5'-cyclophosphate biosynthetic process
Parent terms: is a purine ribonucleotide biosynthetic process; is a cyclic nucleotide biosynthetic process; is a cAMP metabolic process
Aspect: biological process
Evidence codes: IBA biological aspect of ancestor; IEA electronic annotation; ISS sequence or structural similarity

Genes annotated directly (1):
- ADCY9 (adenylate cyclase 9): involved in, IBA; IEA; ISS

Genes annotated directly: involved in, IEA; IBA (7):
- ADCY1 (adenylate cyclase 1)
- ADCY2 (adenylate cyclase 2)
- ADCY3 (adenylate cyclase 3)
- ADCY5 (adenylate cyclase 5)
- ADCY6 (adenylate cyclase 6)
- ADCY7 (adenylate cyclase 7)
- ADCY8 (adenylate cyclase 8)
